Organism: Homo sapiens
Source: Harmonizome dataset Pathway Commons Protein-Protein Interactions
Set type: interacting protein
Association: protein-protein associations from low-throughput or high-throughput protein-protein interaction data
Measurement: association by data aggregation

Genes (14):
- APP (amyloid beta precursor protein)
- CREBBP (CREB binding lysine acetyltransferase)
- CSNK2A1 (casein kinase 2 alpha 1)
- EP300 (EP300 lysine acetyltransferase)
- GMNN (geminin DNA replication inhibitor)
- HOXB6 (homeobox B6)
- IRAK3 (interleukin 1 receptor associated kinase 3)
- NFKBIA (NFKB inhibitor alpha)
- PARP1 (poly(ADP-ribose) polymerase 1)
- PBX1 (PBX homeobox 1)
- PKNOX1 (PBX/knotted 1 homeobox 1)
- PRKDC (protein kinase, DNA-activated, catalytic subunit)
- XRCC5 (X-ray repair cross complementing 5)
- XRCC6 (X-ray repair cross complementing 6)

Gene list: HOXB7
homeobox B7. This gene is a member of the Antp homeobox family and encodes a protein with a homeobox DNA-binding domain. It is included in a cluster of homeobox B genes located on chromosome 17. The encoded nuclear protein functions as a sequence-specific transcription factor that is involved in cell proliferation and differentiation. Increased expression of this gene is associated with some cases of melanoma and ovarian carcinoma. [provided by RefSeq, Jul 2008] (NCBI Entrez Gene Database, 3217)
Link: http://www.ncbi.nlm.nih.gov/gene/3217
